Organism: Homo sapiens
Source: GenCC gene-disease validity submissions

Genes (1):
- CYP2R1 (cytochrome P450 family 2 subfamily R member 1): strong (autosomal recessive, Labcorp Genetics (formerly Invitae)) PMID:245738 PMID:250936

Disease: vitamin D hydroxylation-deficient rickets, type 1B
Identifier: MONDO:0010810
